# edematous head

Organism: Xenopus laevis
Source: Xenbase phenotype annotations

Abnormal accumulation of fluid in head.

Genes whose perturbation gives this phenotype (2):
- nav2.L (neuron navigator 2 L homeolog): CRISPR PMID:38152138
- nav2.S (neuron navigator 2 S homeolog): CRISPR PMID:38152138

Identifier: XPO:0141835
Synonyms: edema in head; oedema in head
